ZBTB7B
Homo sapiens, miEAA, NPInter mature

microRNAs (34):
hsa-miR-106b-3p, hsa-miR-1226-3p, hsa-miR-1285-3p, hsa-miR-130a-3p, hsa-miR-1321, hsa-miR-149-3p, hsa-miR-153-3p, hsa-miR-1913, hsa-miR-1914-3p, hsa-miR-19a-3p, hsa-miR-19b-1-5p, hsa-miR-23a-3p, hsa-miR-23b-3p, hsa-miR-23c, hsa-miR-296-3p, hsa-miR-3148, hsa-miR-3173-3p, hsa-miR-3184-5p, hsa-miR-3199, hsa-miR-3202, hsa-miR-324-3p, hsa-miR-328-3p, hsa-miR-339-3p, hsa-miR-342-3p, hsa-miR-370-3p,
hsa-miR-376c-3p, hsa-miR-423-3p, hsa-miR-4253, hsa-miR-4281, hsa-miR-4313, hsa-miR-448, hsa-miR-486-3p, hsa-miR-612, hsa-miR-760
